Ureteral agenesis
Homo sapiens, Human Phenotype Ontology gene annotations

Failure of the ureter to undergo development.

Identifier: HP:0012300
Parent terms: is a Abnormal ureter morphology

Genes with this phenotype in their diseases (4):
- CEP55 (centrosomal protein 55): multinucleated neurons-anhydramnios-renal dysplasia-cerebellar hypoplasia-hydranencephaly syndrome (OMIM:236500, 11/11)
- FREM2 (FRAS1 related extracellular matrix 2): Fraser syndrome 2 (OMIM:617666, 1/4)
- GRIP1 (glutamate receptor interacting protein 1): Fraser syndrome 3 (OMIM:617667, 1/3)
- KIF14 (kinesin family member 14): microcephaly 20, primary, autosomal recessive (OMIM:617914, 2/9)
